GO term: SH2 domain binding
Species: Bos taurus
Database: Gene Ontology annotations
Description: Binding to a SH2 domain (Src homology 2) of a protein, a protein domain of about 100 amino-acid residues and belonging to the alpha + beta domain class.
Identifier: GO:0042169
Parent terms: is a protein domain specific binding
Aspect: molecular function
Evidence codes: IEA electronic annotation; ISS sequence or structural similarity

Genes annotated directly (1):
- RACK1 (receptor for activated C kinase 1): enables, ISS

Genes annotated directly: enables, IEA (19):
SYK INPPL1 SYNGR3 NUP62 NLK SYP SRC SKAP1 RUFY1 DLC1 CCDC88A LAX1 ABL1 DAG1 ARHGAP5 JAK2 CTR9 LCK PAG1
